GO term: protein O-linked glycosylation via fucose
Species: Sus scrofa
Database: Gene Ontology annotations
Description: A glycoprotein biosynthetic process starting with the covalent linkage of a fucose via an alpha-glycosidic bond to the oxygen atom of a serine or threonine side chain in a protein, which can be further elongated with the sequential addition of sugar units resulting in the formation of a protein O-linked glycan. This modification typically occurs within specific motifs, such as EGF-like or thrombospondin type-1 repeats.
Identifier: GO:0036066
Parent terms: is a protein O-linked glycosylation
Aspect: biological process
Evidence codes: IBA biological aspect of ancestor; IEA electronic annotation

Genes annotated directly (7):
- B3GLCT (beta 3-glucosyltransferase): involved in, IEA
- FUT1 (fucosyltransferase 1 (H blood group)): involved in, IBA
- FUT2 (fucosyltransferase 2): involved in, IBA
- FUT2B (fucosyltransferase 2B): involved in, IBA
- FUT8 (fucosyltransferase 8): involved in, IEA
- POFUT1 (protein O-fucosyltransferase 1): involved in, IEA; IBA
- POFUT2 (protein O-fucosyltransferase 2): involved in, IEA
